Organism: Homo sapiens
Source: Enrichr library PFOCR Pathways 2023
Set type: genes read from a pathway figure of a published paper
Resource: https://pfocr.wikipathways.org/

Genes (11):
AHR, ARNT, CD4, CTLA4, FOXP3, IDO1, IL10, IL6R, IRF3, IRF7, TBK1

Gene set: PMC4801467 F1
Study: PMC4801467
